Organism: Homo sapiens
Source: miEAA, miRTarBase mature

microRNAs (46):
- hsa-miR-3690
- hsa-miR-5690
- hsa-miR-4695-5p
- hsa-miR-7703
- hsa-miR-2467-5p
- hsa-miR-3975
- hsa-miR-3612
- hsa-miR-455-3p
- hsa-miR-4316
- hsa-miR-665
- hsa-miR-520h
- hsa-miR-1294
- hsa-miR-873-3p
- hsa-miR-520g-3p
- hsa-miR-3188
- hsa-miR-6516-5p
- hsa-miR-766-3p
- hsa-miR-4252
- hsa-miR-6511a-5p
- hsa-miR-3609
- hsa-miR-7977
- hsa-miR-485-5p
- hsa-miR-6849-3p
- hsa-miR-6720-5p
- hsa-miR-6086
- hsa-miR-4537
- hsa-miR-26b-5p
- hsa-miR-155-5p
- hsa-miR-1910-3p
- hsa-miR-650
- hsa-miR-17-3p
- hsa-miR-4793-3p
- hsa-miR-6499-3p
- hsa-miR-2467-3p
- hsa-miR-4257
- hsa-miR-508-5p
- hsa-miR-3116
- hsa-miR-6884-5p
- hsa-miR-377-5p
- hsa-miR-6512-3p
- hsa-miR-1292-3p
- hsa-miR-5588-3p
- hsa-miR-1827
- hsa-miR-548ah-5p
- hsa-miR-202-3p
- hsa-miR-6840-3p

microRNA set: ARL5A
